CHEMBL3144285
Homo sapiens, Probes & Drugs

Targets (4):
- SSTR5 (somatostatin receptor 5): cellular pActivity 6.68
- SSTR4 (somatostatin receptor 4): cellular pActivity 6.1
- SSTR3 (somatostatin receptor 3): cellular pActivity 6.12
- SSTR2 (somatostatin receptor 2): cellular pActivity 9.11
